Organism: Homo sapiens
Source: Enrichr library Rare Diseases AutoRIF Gene Lists
Set type: genes associated with a disease
Resource: https://amp.pharm.mssm.edu/geneshot/

Genes (163):
ADIPOQ, NOS2, EGF, CKAP4, ASL, ENAH, SDHB, GSTP1, VEGFB, TARS1, ECD, TTF1, CFTR, CD9, ADM, ERBB2, BUB1, CREB3, CD79A, CD34, NPS, PMS2, PAX5, GFAP, CD44,
SRY, GDA, PRX, HSP90AA1, RECK, MTNR1A, MUC2, PCNA, C2, WT1, NPY, CDKN2A, LGALS1, LEP, CD79B, BCL2, TNN, CASP8, HGF, APC, TGFB2, HES5, CD1A, SMAD4, POLE,
TTR, SRC, LGALS8, F3, EGFR, LAT, IDE, TP63, KRT5, CRTC1, VIP, CLDN4, CEACAM5, UGT1A7, MKI67, MAL, SRSF1, BSND, SOX10, CD68, RET, RASSF1, BRAF, UGT1A6, LYVE1,
MEN1, BMP6, PDPN, NOTCH1, IL4, MGMT, PLAG1, PRDM1, ANO1, MDM2, IL33, MAML2, SRI, S100A9, MLANA, HMMR, UCHL1, NMI, TP53, KIT, PAM, PRCC, VEGFC, MUC1, DAPK2,
NODAL, TGFB3, TF, AGA, C3, MOK, POR, MANBA, MIB1, MIA, MYC, NMS, KRT20, AMACR, CCL28, GAN, CRCT1, MAK, GSK3B, CRP, GP6, PREP, KLF12, C5, REN,
LGALS3, HAL, BAD, ABO, ACCS, MLH1, CD4, MADCAM1, CRTC3, KLF5, RAN, MCC, ACE, HOXB7, RCVRN, MVD, STK11, FCER2, CA2, LGALS7, BAX, OSCAR, MSH6, COIL, PGD,
DRC1, ARC, MAG, JAG1, NOS1, PTS, GP5, MSH2, PTGS2, STATH, HOXB9, TG, INS

Gene list: Warthin's tumor
